# lamellipodium morphogenesis

Organism: Bos taurus
Source: Gene Ontology annotations
Aspect: biological process
Evidence codes: IBA biological aspect of ancestor; IEA electronic annotation; ISS sequence or structural similarity

A process that is carried out at the cellular level and in which the structure of a lamellipodium is organized.

Genes annotated directly (4):
- MYO9B (myosin IXB): involved in, IBA
- SNX1 (sorting nexin 1): involved in, IEA; ISS
- SNX2 (sorting nexin 2): involved in, IEA; ISS
- WASF1 (WASP family member 1): involved in, ISS

Identifier: GO:0072673
Parent terms: is a lamellipodium organization; is a plasma membrane bounded cell projection morphogenesis
